negative regulation of mitotic sister chromatid separation
Homo sapiens, Harmonizome dataset GO Biological Process Annotations

Any process that stops, prevents or reduces the frequency, rate or extent of mitotic sister chromatid separation. (Gene Ontology, GO_2000816)

Link: http://amigo.geneontology.org/amigo/term/GO:2000816
Set type: biological process
Association: gene-biological process associations from curated gene annotations
Measurement: association by literature curation

Genes (34):
- BUB1B (BUB1 mitotic checkpoint serine/threonine kinase B)
- ATM (ATM serine/threonine kinase)
- TEX14 (testis expressed 14, intercellular bridge forming factor)
- TTK (TTK protein kinase)
- ANAPC2 (anaphase promoting complex subunit 2)
- CENPF (centromere protein F)
- ANAPC5 (anaphase promoting complex subunit 5)
- KLHL22 (kelch like family member 22)
- ANAPC10 (anaphase promoting complex subunit 10)
- CSNK2A1 (casein kinase 2 alpha 1)
- MAD2L2 (mitotic arrest deficient 2 like 2)
- BUB3 (BUB3 mitotic checkpoint protein)
- ANAPC11 (anaphase promoting complex subunit 11)
- ANAPC4 (anaphase promoting complex subunit 4)
- CDC20 (cell division cycle 20)
- BUB1 (BUB1 mitotic checkpoint serine/threonine kinase)
- TPR (translocated promoter region, nuclear basket protein)
- CDC23 (cell division cycle 23)
- CDC26 (cell division cycle 26)
- ANAPC1 (anaphase promoting complex subunit 1)
- ANAPC7 (anaphase promoting complex subunit 7)
- APC (APC regulator of Wnt signaling pathway)
- CSNK2A2 (casein kinase 2 alpha 2)
- PLK1 (polo like kinase 1)
- UBE2C (ubiquitin conjugating enzyme E2 C)
- STIL (STIL centriolar assembly protein)
- CDC16 (cell division cycle 16)
- MAD1L1 (mitotic arrest deficient 1 like 1)
- UBE2D1 (ubiquitin conjugating enzyme E2 D1)
- ZNF207 (zinc finger protein 207)
- CDC27 (cell division cycle 27)
- UBE2E1 (ubiquitin conjugating enzyme E2 E1)
- MAD2L1 (mitotic arrest deficient 2 like 1)
- PSMG2 (proteasome assembly chaperone 2)
